GO term: response to cocaine
Species: Sus scrofa
Database: Gene Ontology annotations
Description: Any process that results in a change in state or activity of a cell or an organism (in terms of movement, secretion, enzyme production, gene expression, etc.) as a result of a cocaine stimulus. Cocaine is a crystalline alkaloid obtained from the leaves of the coca plant.
Identifier: GO:0042220
Parent terms: is a response to alkaloid; is a response to oxygen-containing compound
Child terms with annotated genes: behavioral response to cocaine (1); cellular response to cocaine (3)
Aspect: biological process
Evidence codes: IEA electronic annotation

Genes annotated directly (1):
- DRD3 (dopamine receptor D3): involved in, IEA

Further genes annotated to more specific terms (3):
- SLC1A1 (solute carrier family 1 member 1)
- SLC1A3 (solute carrier family 1 member 3)
- TGM2 (transglutaminase 2)
